Relations of Homo sapiens GPR65 in curated interaction databases, through Pathway Commons

GPR65 interacts with CYGB (BioGRID) [PMID 33961781].